# precaudal vertebra

Organism: Danio rerio
Source: ZFIN single-gene phenotypes, by affected structure or process
Aspect: zebrafish anatomy

Post-cranial vertebrae lacking hemal spines (Weitzman, 1962), refers generally to the anterior vertebral region bounding the abdominal cavity. Alternate but not quite synonymous terms are abdominal or trunk vertebrae, which bear parapophyses and ribs. In many actinopterygians dorsal to the posterior abdominal cavity there are transitional vertebrae lacking ribs but also without hemal spines or sometimes even enclosed hemal arches. The primary definition would identify these vertebrae as precaudal.

Genes whose perturbation gives this phenotype (6):
- chd7 (chromodomain helicase DNA binding protein 7): (bone mineralization decreased process quality) chd7<iaf17/iaf17> ZDB-PUB-240314-5; (increased volume) chd7<iaf17/iaf17> ZDB-PUB-240314-5; (chondrocyte decreased amount) chd7<iaf17/iaf17> ZDB-PUB-240314-5
- fgfr3 (fibroblast growth factor receptor 3): (adjacent to rib) fgfr3<zf3388/zf3388> (AB) ZDB-PUB-200710-20; (adjacent to rib) fgfr3<zf3389/zf3389> (AB) ZDB-PUB-200710-20
- gja1b (gap junction protein alpha 1b): (decreased length) gja1b<tl28d/+> ZDB-PUB-160430-1; (condensed) gja1b<tl28d/+> ZDB-PUB-970108-4
- kif6 (kinesin family member 6): (curved) kif6<gw326/gw326> ZDB-PUB-141007-7
- meox1 (mesenchyme homeobox 1): (hemal arch fused with precaudal vertebra hemal arch) meox1<tm26/tm26> (TU) ZDB-PUB-181003-18
- ppp2r3b (protein phosphatase 2, regulatory subunit B'', beta): (curved ventral) ppp2r3b<u1001/u1001> ZDB-PUB-230427-56

Further genes annotated to more specific terms (18):
abcc6a adrb3b aldh1a2 bmp2a col1a1a efemp1 hmx1 hoxb5a hoxb6a hoxc6a nkx3-2 plod2 rabl3 rspo2 scxa slc39a8 sp7 trpm7

Identifier: ZFA:0000263
Synonyms: precaudal vertebrae
Parent terms: is a vertebra; part of trunk
Child terms with annotated genes: Weberian vertebra (11); non-Weberian precaudal vertebra (15)
